Organism: Homo sapiens
Source: miEAA, miRTarBase mature

microRNAs (10):
hsa-miR-218-5p, hsa-miR-3973, hsa-miR-455-5p, hsa-miR-4645-3p, hsa-miR-495-3p, hsa-miR-548l, hsa-miR-5688, hsa-miR-636, hsa-miR-7-1-3p, hsa-miR-7-2-3p

microRNA set: ZNF354C
